Organism: Homo sapiens
Source: Enrichr library Rummagene signatures
Set type: gene sets mined from supplementary tables of open-access papers
Resource: https://rummagene.com/

Labelled down (565):
ABL1, ABL2, ACSL4, ADCY4, ADTRP, AKT1, ALCAM, ALDH1A1, ALDH9A1, ALPK3, ANGPTL4, ANKRD50, ANLN, AOX1, AP1S3, APBB2, ARAP3, AREL1, ARF4, ARHGAP11A, ARHGAP24, ARIH2, ARL4A, ARL5A, ARMC8,
ART4, ASPM, ATAD2, ATOSB, ATP13A2, ATP13A3, ATXN7L2, AURKA, BCL2L13, BCL9, BEND3, BGN, BHLHE40, BIRC2, BIRC5, BLTP3B, BMPR2, BPGM, BRIP1, BRPF3, BTBD19, BTBD7, BUB1, BUB1B-PAK6, BYSL,
C1QTNF5, CABLES1, CACHD1, CALD1, CAMSAP2, CARD11, CASP2, CBFB, CBLB, CCDC136, CCDC190, CCN2, CCNB1, CCNB2, CDC42EP1, CDC6, CDCA7, CDCA8, CDK14, CENPE, CENPF, CEP126, CEP170, CEP55, CERK,
CHST11, CHTF18, CIAO2A, CKAP2L, CKS2, CLCN4, CLMN, COL1A2, COL4A4, COL5A1, CPA4, CPEB4, CPNE5, CPSF6, CREBZF, CSRNP2, CSRP1, CTAGE1, CTAGE15, CTAGE4, CTAGE6, CTAGE8, CTAGE9, CTNNB1, CTSC,
CTTNBP2NL, CYB561, DAAM1, DAB2IP, DCP1A, DDIT4, DDX3X, DENND11, DENND5B, DESI2, DHH, DHRS3, DIO2, DIXDC1, DLC1, DLG1, DLG5, DLGAP5, DNA2, DNAJB5, DOCK8, DPH7, DPYSL3, DRAXIN, DSE,
DUSP23, DUSP4, DYNLT5, E2F4, E2F8, EDN1, EEIG1, EEIG2, EFNA1, EFNA5, EHD4, ELF2, ELK3, ENC1, ENG, EPHB1, EPHB4, ERF, ERRFI1, ESM1, ETV6, EVA1A, EXT1, F2R, F2RL1,
F2RL2, FAAP100, FAM110D, FAM117B, FAM120B, FAM168B, FAM20C, FAR2, FAT1, FAT4, FBLIM1, FBLN5, FBXL13, FBXO32, FGF2, FGF5, FHIP2A, FHL3, FHOD1, FKBP11, FLT1, FMNL3, FNDC3B, FOCAD, FOXC1,
FOXC2, FOXS1, FSTL3, FUBP1, FZD1, FZD8, GABBR2, GABRE, GADD45B, GALNT10, GALNT2, GATAD2B, GDAP1, GDF6, GJA1, GJA4, GJA5, GOT1, GPR4, GPX8, GTF2I, GTSE1, H1-5, H2AC7, H3C13,
H3C14, H3C15, HDDC2, HDGFL3, HES1, HES2, HEY2, HHIP, HIVEP1, HIVEP2, HMGA2, HMGB1, HMMR, HNRNPA0, HNRNPM, HNRNPR, HOXA11, HOXA3, HRH1, HTR1D, HYAL2, IFFO2, IFI44, IGF2BP1, IGF2BP2,
IL7R, INHBA, IP6K2, IQGAP3, IRF2BPL, IRF6, ITGA11, ITGA5, ITGAV, ITGB3, ITSN2, IVNS1ABP, JADE2, JAG2, KANK1, KCNAB1, KCNMB1, KCTD1, KCTD16, KDM1A, KDM2B, KDM3A, KDM5B, KDM7A, KHNYN,
KIF11, KIF20A, KIF20B, KIF21A, KIF23, KIF4A, KIF4B, KIFC1, KLF10, KLHL13, KLHL24, KLHL6, KNL1, KRT7, KRT80, LDB1, LFNG, LIMS1, LIPG, LLPH, LMCD1, LMNB2, LPCAT2, LRATD2, LRRC8A,
LUZP1, LYL1, LYPD1, MAF, MAFK, MAGI1, MANF, MAP1S, MAP2, MAP7D1, MAST4, MCTP1, MDFI, MECOM, MED8, MERTK, MEST, MEX3A, MEX3C, MEX3D, MFNG, MFRP, MGAT4A, MGLL, MGP,
MIA2, MIPOL1, MKI67, MLLT3, MPHOSPH10, MRC2, MT1X, MT2A, MTF2, MTHFD1L, MTMR6, MYBL2, MYLK2, MYO10, MYO1B, MYO1E, MYOM3, NAA15, NAA50, NARF, NAV1, NCAPD2, NCKAP5L, NCOR2, NDC80,
NEB, NEDD9, NEGR1, NEK6, NEK7, NFATC4, NFIA, NFYA, NHSL1, NIFK, NOL4L, NPAS2, NR1I3, NR3C1, NRARP, NREP, NRIP1, NRK, NRXN3, NUF2, NUSAP1, NYNRIN, ODF2, OSGIN2, P4HA3,
PAIP2, PAK6, PALLD, PARP12, PARP2, PBX3, PCDH1, PCGF3, PDE1C, PDE7A, PDGFA, PDGFC, PDLIM7, PELI1, PELI2, PER2, PFKFB3, PGM2L1, PHC2, PHLDB1, PIK3R3, PLA2G4A, PLAC8, PLCB4, PLK1,
PLK3, PLOD2, PLXNA2, PLXNA4, PMEPA1, PNO1, PPARD, PPP1R13L, PPP1R3B, PRC1, PREP, PREX2, PRICKLE2, PROSER1, PROX1, PRR15, PRRC1, PSMC6, PTGFRN, PTGS2, PTPN12, PTPRE, PTPRG, PTPRK, PUM1,
RAI14, RARA, RBMX, RBPJ, RCC2, REST, RFTN1, RFX2, RGS3, RGS4, RHOB, RHOBTB1, RLF, RND1, RNF121, RNF44, ROR1, RSPRY1, RTKN, RUNX1, S1PR3, SAE1, SAMSN1, SAMTOR, SEC22B,
SEC24A, SEC24D, SEMA3C, SEMA3F, SEMA6C, SENP7, SERP1, SETD4, SFPQ, SGK1, SGO2, SH3BP4, SH3GL1, SH3RF3, SIK1, SINHCAF, SIPA1L3, SIX4, SKIL, SLC16A5, SLC29A1, SLC30A7, SLC39A7, SLC4A2, SLC4A7,
SLC67A2, SLC7A2, SMAD6, SMAD7, SMARCC1, SMC2, SMURF2, SNAI1, SNAI2, SNX25, SOBP, SOX4, SP3, SPAG5, SPATA13, SPDL1, SPHK1, SPIN1, SPOCD1, SPRED1, SPSB1, SRPX2, ST6GAL1, STAT5B, STC2,
STIL, STK24, STK38L, STX6, SULT1B1, SULT1E1, TACC3, TBC1D16, TBL1XR1, TCIM, TDG, TEAD2, TGFB1, TGFB2, TGIF1, TGM2, TIA1, TIPE3, TLE2, TLE3, TMC7, TMCC1, TMEM164, TMEM167A, TMEM204,
TMEM255B, TNFRSF19, TNFSF15, TOM1, TOP2A, TPM1, TPX2, TRMT10C, TSLIG1, TSPAN6, TULP4, UAP1, UBE2S, UCK2, UGDH, URB2, USP33, VASP, VCAN, VEGFA, WDR43, WWP1, WWTR1, XBP1, YAE1,
YIPF5, ZBED4, ZBTB17, ZBTB38, ZFHX3, ZFP36L1, ZMYM2, ZNF107, ZNF117, ZNF146, ZNF208, ZNF260, ZNF275, ZNF436, ZNF48, ZNF490, ZNF503, ZNF516, ZNF551, ZNF595, ZNF608, ZNF618, ZNF644, ZNF670, ZNF697,
ZNF704, ZNF708, ZNF716, ZNF718, ZNF726, ZNF728, ZNF729, ZNF732, ZNF770, ZNF827, ZNF90, ZNF91, ZNF99, ZSCAN2, ZSWIM6

Gene list: PMC6861289-41598 2019 53490 MOESM11 ESM.xlsx-Up90 Vs6H SB AND DOWN-6h Down CvSB
Study: PMC6861289
